Organism: Homo sapiens
Source: ChEA3 tissue library, lung
Content: genes co-expressed with the factor in samples of this tissue

Co-expressed genes (300):
HMGA1P1, TUBB8P10, NRBF2P1, NUS1P3, RP11-728D14.6, SETP8, KDM4D, LYPLA2P1, ANKRD60, RP3-400B16.2, SOCS5P3, RP1-144F13.4, FAM8A5P, ENTR1P2, RP11-609L3.1, PMM2P1, KRTAP4-5, RP11-414C16.1, AMD1P2, OR1N2, RP11-449L13.2, AC092568.1, RCC2P8, ALG3P1, PSG10P,
DGAT2L6, ERP29P1, NRSN2, ATP8B1, RAD23BP1, RP11-857B24.3, SETP4, PA2G4, TPI1P4, RP1-292B18.1, RP11-64C12.7, HNRNPA3P1, ERHP1, CAVIN3, RP11-298C3.2, MPRIPP1, PKMP5, RAB9BP1, SETP1, GAPDHP40, RPL21P23, RP1-102E24.9, POM121B, RBM42, RP11-791G16.4,
HGH1, TMED9, RP11-119F19.4, MTG1, AC006539.3, CDC123, BOLA2B, RPL15P18, RP11-10G12.2, STX5, RP11-449H3.3, AC019050.1, TUBB8P9, PGAM4, CHCHD4, AC013268.3, MRPL49, RP11-615J4.4, PUSL1, SLC25A22, PFN1, RP11-173E2.1, RPS4XP14, ERCC1, SOCS5P4,
FSCN1P1, CTD-2315A10.2, RP11-156F23.2, FTOP1, AC010878.3, CYP51A1P2, AC005014.5, UBA52P8, ZNF777, SETP17, AL049829.1, RP11-665C16.9, AP1S1, AAMP, SCAMP3, ZNF511, HSD17B1, GPKOW, AC004076.9, DPCD, PEMT, WASF1, AC125238.2, RP11-548K12.1, USP11,
TLK1P1, GDF5, PHB1P7, BSG, OAF, PPP1R27, LSM12P1, RPSAP75, EIF4HP2, ENO1, RPL21P127, AC127070.1, LEMD2, H2AX, RP4-775C13.1, GPSM1, DCXR, RP11-302B13.5, POLRMTP1, YDJC, MEN1, HSP90B3P, SUB1P1, ELOB, SLC39A9,
GTF2IP14, PRKCSH, RPL14P1, KLHL17, RFNG, SH3GL1P2, SNTA1, FAAP100, SPINDOC, RP11-73M18.11, ZNHIT2, TECRP2, ZFPM1, VEZF1P1, SLC25A5P2, TUBB8P11, AC026150.6, ELK1, NABP2, PABPC1P2, TSR3, ZMYND19, SCYL1, PTMAP2, PA2G4P1,
LCE2A, LCE1F, ENDOG, MAPK3, PTOV1, CCHCR1, RPS10-NUDT3, SF3A2, LIG1, MLST8, PODNL1, HSPBP1, KAZALD1, MPP2, SDF2, NUDT8, POLR2H, TMEM201, TBL3, RCE1, TUT1, RP11-29H23.5, TBC1D10B, DUS3L, HDHD5,
RP11-438J1.1, SPATC1L, SNAPIN, RP11-529H22.1, SRM, PRR13P3, TPM3P7, EEF1A1P16, MPG, RNF187, RP11-378G13.2, NBPF17P, PDCD2L, SYN1, RP11-490H24.5, SHISA4, B3GAT3, GHDC, RAC3, SART1, ATAD3A, POLRMT, HSP90AB6P, TTC7A, RP11-887P2.3,
NTSR1, ENPP7P11, GSTT1, ZBTB49, IPO4, TMUB1, TMEM129, C8orf82, PPP1R14B, UBALD1, PDXP, ZBTB45, ANTKMT, CNN2P12, RP5-878I13.1, SGTA, SPHK2, XRCC6P3, RP11-603J24.7, DDX49, NUP62, MAF1, MOSPD3, UQCR10, GNL1,
PSMC3, GPS1, SSNA1, TOX2, RPL7AP38, IFRD2, YKT6, FBXL6, CLIC4P3, MCTS2, RP11-144L1.8, CTB-50L17.10, TSPAN17, PPP1R35, EDEM2, AC011530.4, CCDC32, CSNK1G2, RCN3, ANKRD13B, GIT1, GCDH, XKR8, SOX12, UQCRC1,
POTEJ, TWIST2, TPD52L2, TPRA1, SNRPA, PRPF6, NAGLU, MRPL4, RP11-397G5.2, CNIH2, TMEM250, CCL26, FSD1, MARCKSL1, AK5, ARHGDIA, MYG1, DYRK4, TAF6, SAMD1, PREB, PRCC, SAE1, RP11-46A10.6, MRPS18A,
THAP4, SMARCD1, SCAP, MAPK7, GNB2, SLC25A1, KLC2, NELFB, BCL7C, PLEKHA4, TTI1, CUEDC2, FGD1, HM13, ERCC2, PABPC3, RAB34, SMTN, STUB1, FAM171A2, TCF3, GRWD1, HAUS4, LRPAP1, CDC34

Transcription factor: DEAF1 (DEAF1 transcription factor)
